PIF1
Homo sapiens, Harmonizome dataset Pathway Commons Protein-Protein Interactions

PIF1 5'-to-3' DNA helicase. This gene encodes a DNA-dependent adenosine triphosphate (ATP)-metabolizing enzyme that functions as a 5' to 3' DNA helicase. The encoded protein can resolve G-quadruplex structures and RNA-DNA hybrids at the ends of chromosomes. It also prevents telomere elongation by inhibiting the actions of telomerase. Alternative splicing and the use of alternative start codons results in multiple isoforms that are differentially localized to either the mitochondria or the nucleus. [provided by RefSeq, Nov 2013] (NCBI Entrez Gene Database, 80119)

Link: http://www.ncbi.nlm.nih.gov/gene/80119
Set type: interacting protein
Association: protein-protein associations from low-throughput or high-throughput protein-protein interaction data
Measurement: association by data aggregation

Genes (6):
TERT, PTGES3, HNF4A, DKC1, HSP90AA1, HSF2
